GO term: positive regulation of vitamin D receptor signaling pathway
Species: Rattus norvegicus
Database: Gene Ontology annotations
Description: Any process that activates or increases the frequency, rate or extent of vitamin D receptor signaling pathway activity.
Identifier: GO:0070564
Synonyms: positive regulation of VDR signaling pathway; positive regulation of vitamin D receptor signalling pathway; up regulation of vitamin D receptor signaling pathway; up-regulation of vitamin D receptor signaling pathway; upregulation of vitamin D receptor signaling pathway
Parent terms: is a regulation of vitamin D receptor signaling pathway; is a positive regulation of intracellular signal transduction
Regulates: positively regulates vitamin D receptor signaling pathway
Aspect: biological process
Evidence codes: IEA electronic annotation; ISO sequence orthology

Genes annotated directly (1):
- Mn1 (MN1 proto-oncogene, transcriptional regulator): involved in, IEA; ISO

Genes annotated directly: involved in, ISO (4):
- Rxra (retinoid X receptor alpha)
- Cyp27b1 (cytochrome P450, family 27, subfamily b, polypeptide 1)
- Vdr (vitamin D receptor)
- Snw1 (SNW domain containing 1)
